Organism: Homo sapiens
Source: DisGeNET, all sources
Class: Disease or Syndrome

Score below 0.1, mostly text-mined (6):
- SPINK1 (serine peptidase inhibitor Kazal type 1)
- HLA-DQB1 (major histocompatibility complex, class II, DQ beta 1)
- INSR (insulin receptor)
- REG1A (regenerating family member 1 alpha)
- TNF (tumor necrosis factor)
- CRISPLD2 (cysteine rich secretory protein LCCL domain containing 2)

Disease: Fibrocalculous pancreatic diabetes
UMLS: C0271642
